Organism: Mus musculus
Source: miEAA, GO Annotations indirect mature

microRNAs (17):
- mmu-miR-3471
- mmu-miR-5133
- mmu-miR-122-5p
- mmu-miR-5114
- mmu-miR-3068-5p
- mmu-miR-3473c
- mmu-miR-1194
- mmu-miR-493-3p
- mmu-miR-883a-3p
- mmu-miR-3961
- mmu-miR-3475-3p
- mmu-miR-546
- mmu-miR-24-3p
- mmu-miR-883b-3p
- mmu-miR-3089-5p
- mmu-miR-3106-5p
- mmu-miR-3077-3p

microRNA set: geranyltranstransferase activity (GO:0004337)
